Transcription factor: ZNF317 (zinc finger protein 317)
Species: Homo sapiens
Database: ChEA3 tissue library, prostate
Content: genes co-expressed with the factor in samples of this tissue

Co-expressed genes (300):
TOMM34 EFTUD2 TUBA1C BUD13 FLII VPS18 RAE1 LRRC59 BCL2L1 NF2 PTDSS1 RRP1B DHX16 YTHDF1 HDGF SF3B3 ARHGEF18 HEATR6 MTA2 PSMD2 KCTD2 RAB15 ZBTB9 NUP62 CCT5
SLC10A3 CDC37 DHX38 BABAM1 H2BC12L PPP6R1 ZDHHC7 ALKBH1 YKT6 PIGU AAR2 ANXA7 GPR39 VDAC2 IRAK1 WDR46 PKM ACTR5 CDCP1 EIF3G PTTG1IP RIC8A ILF2 GTF3C2 TM9SF4
VCF1 PLIN3 TFIP11 PHB1 TRIM25 ZCCHC3 CPNE1 RAN TUBB DHX37 SUMO3 SSRP1 CLP1 DCAF15 ALAS1 FTSJ3 ARMC7 CH507-9B2.5 MTHFD1 GIPC1 DDB1 HROB LMNB2 GATAD2A ADGRE5
DDA1 CCT7 TPD52L2 EIF3B ZW10 GCN1 CENPO NXT1 MRPL10 OPRL1 GART MAPKAP1 IDH3B SLC35B2 IQCJ-SCHIP1 ABCF2 DNAJC9 IKBKG EHD4 PIGT ADRM1 CSNK2A1 ITGA3 RPS6KA4 DAXX
SDHA PRMT5 PYGL RAB8A RAB35 COLGALT1 FNTB AL109923.1 SLC39A1 CFL1 HMGA1 RGS19 ELAC2 ILRUN CNOT9 ZNF416 EPHA2 RTRAF SNRPA PSMC4 RFWD3 KARS1 DHX8 GOT2 DDX27
SAE1 RPN2 GLA POLD1 UBE2Z CAD SMYD5 SLC35F2 KPNB1 KPNA2 SLC35A2 MAF1 CSTF2 NEDD1 SEC24C CHMP1A RUVBL2 TRIM16 IPO4 AREL1 JOSD1 PPP1CA AP3M1 SLC39A9 XRCC6
AFG2B PPARG DDX39A TFDP1 ZNF574 DDX23 GTF2H4 NSUN2 LLGL1 GTF3C5 GPKOW UBE2C SLC25A39 DNTTIP1 HK1 SMARCD1 SART3 SLC61A1 TWNK TRAPPC10 POFUT1 POLE2 NOB1 UNG FRMD5
SPINDOC C11orf24 ELF4 DDX41 TRAF2 POLR2C URB2 THAP11 SART1 BYSL TPM3 PPM1G TPX2 NR1H2 ZNF823 NUP153 STK35 HSP90AB1 NOP2 PGAM1 ADISSP KDM4D ABHD8 CSTF1 ZDHHC5
PIP4K2C MAP3K9 FOXK2 TNPO3 SHKBP1 DDX54 SMG8 ZNF304 RACGAP1 COX10 FTSJ1 YWHAB PPP4R1 EDEM2 FAM32A NUP85 XRCC5 WDR4 UBQLN4 KATNB1 PHKA1 CDCA4 TMEM63B CENPB SRXN1
VOPP1 PJA1 TMEM250 SLC38A12 DAGLB KCTD5 TUBB4B FZD2 WDR5 SGTA ZNF625-ZNF20 BID EIF6 DPP3 IPO5 MTCL1 MCM3 FAF2 UBR7 ACSS2 TARS1 SARS2 DRAP1 ACD PRPF31
RANGAP1 GALNT2 FADD BCL7B MRPL11 CFAP20 PSMD3 SLCO4A1 SF3B4 ASF1B TUBA1B ATXN7L3 SPIRE1 EMC8 NCOA5 UBAP1 EIF2S1 HPS6 ANKS6 AP2B1 AHSA1 CCT3 PNP CDCA7L UBC
CDC25B PTBP1 PANX1 TTI1 CTD-3138B18.4 ZSWIM3 DDX56 CIAPIN1 RNF26 LRRC20 CARM1 BORA ZBTB2 KIFC1 BLTP2 TRIM28 POLE3 CTB-50L17.10 ESYT1 RAB5IF G6PD EIF1AD C11orf68 MTNAP1 YWHAZ
